Gene set: HMX1 human tf ARCHS4 coexpression
Species: Homo sapiens
Database: Enrichr library ARCHS4 TFs Coexp
Set type: genes whose expression correlates most with the named gene across public RNA-seq samples
Resource: http://amp.pharm.mssm.edu/archs4

Genes (299):
AC005943.2, ADCK2, ADISSP, ADRA2C, ADRM1, AL589743.1, ALK, ALX4, ALYREF, AMOT, ANTXR1, ATAD3A, AURKAIP1, AURKB, B4GALT2, BCOR, BOP1, C1QBP, CAPN15, CBX2, CCDC106, CCDC124, CCDC86, CCHCR1, CCNQ,
CCT3, CCT7, CDC25A, CDC34, CDIPTOSP, CDK16, CDKN2A, CDT1, CERS1, CHAF1A, CHCHD10, CHERP, CKB, CLUH, COCH, CPSF4, CSNK1E, CTB-50L17.10, CTU1, DCXR, DDX1, DDX54, DDX56, DHFR, DHX30,
DHX37, DIPK1B, DPH2, DUS1L, DYNC2I2, E2F1, EDF1, EEF2, EIF4A1P6, EIF4EBP1, EIF5A, EMD, EMILIN3, ENTR1, ENTREP3, ESPL1, EXO1, FBRSL1, FBXL19, FDX2, FKBP4, FLT4, FNDC10, FOXC1, FOXK2,
FOXRED2, FSCN3, FXR2, FZD9, GADD45GIP1, GALR2, GFRA2, GLO1, GPRIN1, GPS1, GTF3C1, H1-10, H2AX, HAND2, HCFC1, HES4, HEY1, HOXA11, HOXA5, HOXB6, HOXC4, HOXC9, HOXD10, HOXD11, INO80E,
IPO4, IQGAP3, IRAK1, IRF2BP1, IRS4, ISL2, JMJD4, JMJD8, KCNQ4, KDM1A, KHSRP, KIF26A, KIF7, KLHL17, LHB, LMNB2, LOC102724560, LRATD1, LRP3, LRRC45, LRRC61, LSM4, MAZ, MBD3, MCM2,
MEN1, MLST8, MNX1, MRPL12, MRPL23, MRPL37, MRPL38, MRPL4, MRPS12, MRPS16, MRPS2, MRPS34, MT-ND1, MTA1, MYBBP1A, MYBL2, MYCN, MYPOP, NAA10, NAXE, NBAS, NCLN, NDUFAF8, NDUFB10, NKX2-4,
NKX2-5, NME2, NOC2L, NOC4L, NPAS1, NRARP, NT5C3B, NT5DC2, NTN3, PA2G4, PARP1, PDCD2, PDXP, PES1, PGAM5, PGP, PHB1, PHB2, PHOX2A, PHOX2B, PKMYT1, PKN3, POLD2, POLR2E, POLR3H,
POLRMT, PPAN, PPP5C, PRCC, PRDM13, PRELID1, PRMT7, PROSER2, PRPF19, PRPH, PRR22, PSMD8, PTBP1, PTPRU, PUSL1, PWP2, RABL6, RAC3, RANBP1, RBM42, RCC1, RECQL4, REXO4, RNF126, RNF187,
RNF40, RNPS1, RP11-166B14.1, RP11-347C12.12, RP11-425L10.1, RP3-437C15.1, RP6-24A23.6, RPL18, RPL22, RPL27, RPL29, RPL36A, RPRM, RPS10, RPS15, RPS2, RPS2P5, RPS8, RPUSD1, RRP1, RRP1B, RRP7A, SAC3D1, SAMD11, SAPCD2,
SCARF2, SCML1, SCRIB, SENP3, SETD1A, SF3A2, SHD, SHISA8, SHMT2, SIGMAR1, SIX2, SLC25A1, SLC25A10, SLX9, SMG5, SMO, SNAPC4, SNRPA, SNRPB, SNRPD3, SPINDOC, SRM, SSNA1, SSRP1, STRA13,
STRN4, STUB1, TBC1D10B, TBX1, TCOF1, TEX36, THAP7, THOP1, TLX1, TLX2, TLX3, TMEM132E, TMEM161A, TMEM250, TMPRSS15, TMUB1, TOMM40, TRAP1, TRIM28, TRIP13, TRIP6, TRMT2A, TRUB2, TTLL12, TUBG1,
U2AF2, UBE2M, UBE2O, UBE2S, UBL4A, UBQLN4, UNC5B, UPF3AP3, WDR18, WDR5, WDR77, WIZ, XRCC3, YBX1, YDJC, ZMYND19, ZNF282, ZNF3, ZNF503, ZNF598, ZNF703, ZNF711, ZNF768, ZNF777
